Gene list: PMC6366099-13075 2019 1825 MOESM8 ESM.xls-LPS-regulated-sites txt-Gene Name IRF6
Species: Homo sapiens
Database: Enrichr library Rummagene transcription factors
Study: PMC6366099
Set type: gene sets mined from supplementary tables of open-access papers
Resource: https://rummagene.com/

Genes (486):
JAG2 CENPB PGRMC1 LAIR1 DCK TAB2 PHRF1 EIF2S2 CLIP1 DLGAP4 TC2N PFKP TNS3 LYST CRTC2 ZC3HC1 CTAGE8 NPM1 PRKCH ANP32A SCARF1 NHSL2 LILRA2 STMN1 PRAG1
CTAGE6 CASS4 BIN2 RIPK1 PLCB2 PRKG1 TBXA2R GIT1 AKAP13 ARHGAP18 RSF1 NAP1L4 TPI1 RPS3 KHDRBS1 FLNA FAM114A2 PPP1R9B PRKAR1A FHOD1 PPP1R10 PSMA5 NCF2 FLII PECAM1
INF2 AP3D1 UBAC1 DENND4C RAVER1 USP15 SYNRG AKR7A2 CDK17 CTAGE4 PEA15 RFFL SP110 UPF1 MARCKS LCP1 PDE3A MPIG6B H1-4 ADD3 RPS6KA3 HSPH1 DNAJC5 RPS6KA1 PAK1
NIPBL DIDO1 ANAPC4 PAGR1 NIBAN1 SAFB PSMF1 CBX3 ATM EHBP1L1 PLEKHA2 H1-2 SYAP1 LYN KALRN PITPNM2 CCM2 WIPF1 SEC22B DAPP1 CDC42EP3 EIF2A RIPOR3 FOXK2 WASHC2A
SYTL4 PDCD4 SIN3A PRKCB MTMR1 STAT6 MAP4 NOP58 PA2G4 HCLS1 NFATC2 PPP1R12C CUL4A SVIL P2RX1 PML ARID1A RNF123 RAB7A STAT5A RCSD1 MAP1S SLC66A2 TRAF3IP3 EPB41
WASHC2C RAB3IP TOMM22 PEBP1 LY6G6F DYNC1H1 SMAP2 GATAD2A MAPK1IP1L MINK1 EIF5B TMF1 FAM76B APBB1IP SART1 ANXA1 ARHGAP25 PIK3AP1 ABRAXAS1 MEFV SCYL1 F5 HPS4 ARHGAP6 ARHGEF11
TGFB1I1 LIMD1 CHAMP1 MYO9B ESYT1 HMGA1 AKNA HNRNPUL2 AP2M1 SLK MARCKSL1 FNBP1 GSK3B PTPRC SMARCA2 ARID3A CCDC88B ACSS2 ARHGEF6 GRK2 CCNYL1 PARP10 NFRKB HSP90AA1 DENND1C
SON CNST CEP170 EP400 DENND2C HCFC1 DNM1L NADK MYLK ABLIM3 EBAG9 DAP LASP1 CAVIN2 HDGF SGPP1 PAXX BRAF RBM39 SKAP2 CD2AP CBL IRAG1 PTPN12 VPS13D
GTPBP1 STK10 STK26 ZZEF1 TMC8 TOR1AIP1 GAS2L1 WDR7 TLN1 NDRG3 TJAP1 TMEM230 NAGK CLEC2L ITGB3 KIAA0930 SLAIN2 ARHGAP9 PPP1R18 PKM ALDOA EVI2B MYO1F SZRD1 WDR44
HNRNPC MARK2 SPTB TOM1L2 NDRG1 NBEAL2 ILK CORO7 ZMYND8 LAIR2 STAT3 IMPDH2 SLC43A2 EIF4ENIF1 TOMM70 TRIM28 CCDC9 DPF2 GFPT1 ZC3HAV1 PROSER2 KAT6A AMPD2 AKT1S1 TERF2IP
MARF1 NUMA1 SNTB1 STRIP1 ENO1 ZNF22 MAP1A TOM1 ADCY6 DYNC1LI1 PANK2 PPP6R1 CCNYL3 SH3KBP1 PRKAR2A NSUN2 ANP32CP SUPT5H RPLP2 DOK3 ARHGEF7 SFSWAP DPPA4 TPD52L2 OSBPL11
SLA2 DOCK11 LMNA LMNB1 TFEB ARHGEF2 FGD3 LGALSL PLEC HNRNPCL2 ESAM SCAMP2 CCDC86 HDAC4 PRKCQ ANAPC1 PSTPIP1 FRMD4B PDS5B PPP1R12A APOBR ARHGAP45 MAVS LAT STAT1
MICAL1 PHIP PRPF6 NELFE PLEKHA5 HNRNPCL1 MAP3K5 ARFGEF2 RASAL3 IL16 PLXDC2 PRAM1 ELF1 NUP98 ZNF148 PI4KB NEK1 PRKAR2B NELFA MYH9 DAB2 IQGAP2 IL17RA LSP1 PHKA2
PTPN7 RAD23B FYB1 NAP1L1 SASH3 ARHGAP30 RIPOR2 ZC3H13 FMNL1 EIF3C RASGRP2 MAP2K6 TBC1D5 DOCK2 ITSN2 ZYX FN1 ZNF185 KCTD12 PDLIM1 EIF4G1 MBP DCP1A TJP2 BORCS6
BCL11B TBC1D9B PFKFB3 VIM RSBN1L GYS1 TLE3 SND1 LIMD2 NHERF1 HSP90AA4P TBC1D1 AGAP2 MAPK14 LILRA6 CTAGE15 USP24 HSPB1 MYO1H MTMR3 NOP56 IRAK3 AHNAK VCL UBR4
TRAFD1 EIF3CL CDC37 RTN1 ZFP36 SQSTM1 GTF2I PLEKHF2 PFKL LILRB2 ARAP1 PUM2 MIA2 LIMA1 RHBDF2 SIPA1 CTAGE9 HNRNPK H1-3 ZBTB7A VIPAS39 MAP4K4 NFKB1 TRRAP CCNYL2
PIK3C2B NEXN NEK9 TLE4 GLYR1 H1-5 CTTN CTAGE1 F2RL3 INPP5D DMTN PRKACA SNTB2 TEC IL1A SIK3 EEF1D SLC25A46 SCYL2 LARP1 SLC30A6 PXN RNF31 MYCT1 LILRA3
TBC1D10B EMD VSIR HACD3 MYCBP2 CMIP SPAG9 PBRM1 EVL POLR2A PRRC2C PARD3 ITGA4 RBM5 RANBP3 RBMX PAK2 HNRNPCL4 LRCH4 RGS14 LILRB1 RBM7 CYBA TOP2B AKR7L
LILRB5 AKR7A3 PCBP1 ABHD16A LILRA4 TBC1D15 AP1M1 STXBP5 SLC9A1 SDAD1 TMEM9 GRAP2 CTIF ACTB IRAG2 EPS15 RAB1B TNIK VPS13C NCK1 SSR1 SRSF9 PTPN11 RAB1C LILRA1
NCOA5 MINDY1 DBNL ATP2A2 RAB11FIP1 HNRNPH2 TPR DBN1 DOCK5 RPTOR SRC
